GAD Gene-Disease Associations
Organism: Homo sapiens
Source: Harmonizome
Gene-disease associations curated from genetic association studies

MEFV (familial mediterranean fever; infertility, male; disease cluster belonging to disease group immune (Genetic Association Database))
HBB (alpha-thalassemia; anemia; beta-thalassemia; hiv infections; pregnancy complications, hematologic; pregnancy complications, infectious; disease cluster belonging to disease group hematological (Genetic Association Database))
LEPR (inflammation; obesity; weight loss; disease cluster belonging to disease group metabolic (Genetic Association Database))
COL9A3, GJB2, GJB3, GJB6, MYO7A, PCDH15 (hearing loss, sensorineural nonsyndromic; disease cluster belonging to disease group other (Genetic Association Database))
RNF212, SPON2 (recombination rate (females); disease cluster belonging to disease group other (Genetic Association Database))
TP53 (adenoma, liver cell; hepatocellular adenoma; liver neoplasms; disease cluster belonging to disease group cancer (Genetic Association Database))
ATF7IP, CLPTM1L, DMRT1, DND1, TERT (neoplasms, germ cell and embryonal; neoplasms, testis; testicular neoplasms; disease cluster belonging to disease group cancer (Genetic Association Database))
NR3C1 (increased sensitivity to glucocorticoids; disease cluster belonging to disease group metabolic (Genetic Association Database))
CTLA4 (autoimmune diseases; tuberculosis, pulmonary; disease cluster belonging to disease group immune (Genetic Association Database))
HLA-DQB1, HLA-DRB1 (sarcoidosis; sarcoidosis, pulmonary; uveitis; disease cluster belonging to disease group immune (Genetic Association Database))
MTHFR (myocardial ischemia; venous thrombosis; disease cluster belonging to disease group cardiovascular (Genetic Association Database))
CD14, MBL2, TLR2 (systemic inflammatory response syndrome)
CYP2C19, CYP2D6, CYP2E1 (arthritis; cholesterol, hdl; diabetes, type 2; osteoarthritis; blood pressure, arterial; liver disease; acetaldehyde;; disease cluster belonging to disease group unknown (Genetic Association Database))
FCRL3 (arthritis; crohn disease; disease cluster belonging to disease group immune (Genetic Association Database))
ADAMTS13 (congenital thrombotic thrombocytopenic purpura; disease cluster belonging to disease group immune (Genetic Association Database))
OGG1 (angiomyolipoma; dna damage; kidney neoplasms; tuberous sclerosis; disease cluster belonging to disease group cancer (Genetic Association Database))
MMP7, TGFB1 (atrophy; gastritis; helicobacter infections; precancerous conditions; stomach neoplasms; disease cluster belonging to disease group cancer (Genetic Association Database))
TNF (femur head necrosis; pulmonary fibrosis; severe acute respiratory syndrome; disease cluster belonging to disease group unknown (Genetic Association Database))
COL1A1, ESR1, IL6, MTHFR, TNF, TNFRSF1B (fractures, bone; osteoporosis, postmenopausal; disease cluster belonging to disease group metabolic (Genetic Association Database))
TGFB1 (chronic renal failure; kidney failure, chronic; nephritis; disease cluster belonging to disease group renal (Genetic Association Database))
FPR1 (aggressive periodontitis; periodontal attachment loss; periodontal pocket; disease cluster belonging to disease group immune (Genetic Association Database))
APOA5 (cardiovascular disease; lipid metabolism disorders; disease cluster belonging to disease group cardiovascular (Genetic Association Database))
FOLH1, MTHFD1, SHMT1 (colorectal cancer; folate, erythrocyte; disease cluster belonging to disease group cancer (Genetic Association Database))
ID3 (carotid artery diseases; diabetes mellitus type ii; diabetes mellitus, type 2; disease models, animal; disease cluster belonging to disease group cardiovascular (Genetic Association Database))
F5 (blood coagulation disorders, inherited; myocardial infarction; disease cluster belonging to disease group hematological (Genetic Association Database))
HFE, HLA-A, HLA-B, SLC40A1, SLC46A1, TNF (hemochromatosis; iron overload; disease cluster belonging to disease group hematological (Genetic Association Database))
SCN5A (brugada syndrome; death, sudden, cardiac; sudden cardiac death; disease cluster belonging to disease group cardiovascular (Genetic Association Database))
HLA-DRB1 (cell transformation, neoplastic; esophageal neoplasms; oesophageal neoplasm; papillomavirus infections; disease cluster belonging to disease group cancer (Genetic Association Database))
MAT1A (methionine adenosyltransferase i/iii deficiency; disease cluster belonging to disease group other (Genetic Association Database))
BCL11A, HBB (f-cell distribution; disease cluster belonging to disease group hematological (Genetic Association Database))
